influenza
Xenopus laevis, Alliance of Genome Resources disease annotations

A viral infectious disease that results in infection, located in respiratory tract, has material basis in Influenzavirus A (Alphainfluenzavirus), has material basis in Influenzavirus B (Betainfluenzavirus), or has material basis in Influenzavirus C (Gammainfluenzavirus), which are transmitted by droplet spread of oronasal secretions during coughing, sneezing, or talking from an infected person. It is a highly contagious disease that affects birds and mammals and has symptom chills, has symptom fever, has symptom sore throat, has symptom runny nose, has symptom muscle pains, has symptom severe headache, has symptom cough, and has symptom weakness.

Identifier: DOID:8469
Synonyms: flu; grippe; influenza with non-respiratory manifestation; influenza with other manifestations
Parent terms: is a respiratory system disease; is a Orthomyxoviridae Infections
Child terms with annotated genes: swine influenza (4); avian influenza (5)
Evidence codes: IEA electronic annotation

Associated genes (25):
- abo.2.L (ABO, alpha 1-3-N-acetylgalactosaminyltransferase and alpha 1-3-galactosyltransferase gene 2 L homeolog): implicated via orthology, IEA based on ABO (Hsa)
- abo.3.L (ABO, alpha 1-3-N-acetylgalactosaminyltransferase and alpha 1-3-galactosyltransferase gene 3 L homeolog): implicated via orthology, IEA based on ABO (Hsa)
- abo.4.L (ABO, alpha 1-3-N-acetylgalactosaminyltransferase and alpha 1-3-galactosyltransferase gene 4 L homeolog): implicated via orthology, IEA based on ABO (Hsa)
- abop.L: implicated via orthology, IEA based on ABO (Hsa)
- cat.2.L (catalase, gene 2 L homeolog): implicated via orthology, IEA based on CAT (Hsa)
- cat.2.S (catalase, gene 2 S homeolog): implicated via orthology, IEA based on CAT (Hsa)
- cat.3.L (catalase, gene 3 L homeolog): implicated via orthology, IEA based on CAT (Hsa)
- cat.3.S (catalase, gene 3 S homeolog): implicated via orthology, IEA based on CAT (Hsa)
- cat.L (catalase, gene 1 L homeolog): implicated via orthology, IEA based on CAT (Hsa)
- crp.2.L (C-reactive protein, pentraxin-related, gene 2 L homeolog): marker via orthology, IEA based on CRP (Hsa)
- crp.2.S (C-reactive protein, pentraxin-related, gene 2 S homeolog): marker via orthology, IEA based on CRP (Hsa)
- crp.4.L (C-reactive protein, pentraxin-related, gene 4 L homeolog): marker via orthology, IEA based on CRP (Hsa)
- crp.L (C-reactive protein, pentraxin-related L homeolog): marker via orthology, IEA based on CRP (Hsa)
- duox1.L (dual oxidase 1 L homeolog): marker via orthology, IEA based on DUOX1 (Hsa)
- ifitm3.L (interferon induced transmembrane protein 3 L homeolog): implicated via orthology, IEA based on IFITM3 (Hsa)
- ifitm3.S (interferon induced transmembrane protein 3 S homeolog): implicated via orthology, IEA based on IFITM3 (Hsa)
- mx1.L (MX dynamin-like GTPase 1 L homeolog): implicated via orthology, IEA based on MX1 (Hsa)
- ppia.L (peptidylprolyl isomerase A (cyclophilin A) L homeolog): implicated via orthology, IEA based on PPIA (Hsa)
- ppia.S (peptidylprolyl isomerase A (cyclophilin A) S homeolog): implicated via orthology, IEA based on PPIA (Hsa)
- tlr2.L (toll like receptor 2 L homeolog): marker via orthology, IEA based on TLR2 (Hsa)
- tlr2.S (toll like receptor 2 S homeolog): marker via orthology, IEA based on TLR2 (Hsa)
- tnf.L (tumor necrosis factor L homeolog): marker via orthology, IEA based on TNF (Hsa)
- tnf.S (tumor necrosis factor S homeolog): marker via orthology, IEA based on TNF (Hsa)
- tnfrsf1a.L (TNF receptor superfamily member 1A L homeolog): marker via orthology, IEA based on TNFRSF1A (Hsa)
- tnfrsf1a.S (TNF receptor superfamily member 1A S homeolog): marker via orthology, IEA based on TNFRSF1A (Hsa)

Further genes annotated to more specific terms (8):
pik3cg.L ace2.S ace2.L ptgs2.S ptgs2.L aicda.S pik3cg.S aicda.L
